negative regulation of inflammatory response to antigenic stimulus
Bos taurus, Gene Ontology annotations

Any process that stops, prevents, or reduces the frequency, rate, or extent of an inflammatory response to an antigenic stimulus.

Identifier: GO:0002862
Synonyms: down regulation of inflammatory response to antigenic stimulus; down-regulation of inflammatory response to antigenic stimulus; downregulation of inflammatory response to antigenic stimulus
Parent terms: is a regulation of inflammatory response to antigenic stimulus; is a negative regulation of inflammatory response; is a negative regulation of immune response
Regulates: negatively regulates inflammatory response to antigenic stimulus
Aspect: biological process
Evidence codes: IEA electronic annotation

Genes annotated directly (1):
- PSMA1 (proteasome 20S subunit alpha 1): involved in, IEA
